Organism: Drosophila melanogaster
Source: Alliance of Genome Resources disease annotations
Evidence codes: IEA electronic annotation

Associated genes (1):
- Edc3 (Enhancer of decapping 3): implicated via orthology, IEA based on EDC3 (Hsa)

Disease: autosomal recessive intellectual developmental disorder 50
An autosomal recessive intellectual developmental disorder that has material basis in homozygous mutation in the EDC3 gene on chromosome 15q24.
Identifier: DOID:0081213
Synonyms: EDC3-RELATED CONDITION; INTELLECTUAL DISABILITY, AUTOSOMAL RECESSIVE 50; Mental Retardation, Autosomal Recessive 50; MRT50
Parent terms: is a autosomal recessive intellectual developmental disorder
